GO term: endoplasmic reticulum lumen
Species: Homo sapiens
Database: Gene Ontology annotations
Description: The volume enclosed by the membranes of the endoplasmic reticulum.
Identifier: GO:0005788
Synonyms: cisternal lumen; endoplasmic reticulum cisterna; ER cisterna; ER lumen
Parent terms: is a intracellular organelle lumen; part of endoplasmic reticulum
Child terms with annotated genes: sarcoplasmic reticulum lumen (10); luminal surveillance complex (3); rough endoplasmic reticulum lumen (3); perinuclear endoplasmic reticulum lumen (1)
Aspect: cellular component
Evidence codes: EXP inferred from experiment; IBA biological aspect of ancestor; IDA direct assay; IEA electronic annotation; ISS sequence or structural similarity; NAS non-traceable author statement; TAS traceable author statement

Genes annotated directly (59):
- CALR (calreticulin): located in, EXP PMID:10358038; IDA PMID:11149926; IDA PMID:21590275; TAS; 1 more
- CALR3 (calreticulin 3): located in, IDA PMID:21590275; IEA
- CCDC134 (coiled-coil domain containing 134): is active in, IDA PMID:39509507; IBA | located in, IEA
- CES1 (carboxylesterase 1): located in, EXP PMID:10562416; TAS; IEA
- CLN6 (CLN6 transmembrane ER protein): is active in, IBA | located in, IDA PMID:15010453
- COLGALT1 (collagen beta(1-O)galactosyltransferase 1): located in, IDA PMID:20470363; TAS; IEA
- CYP2W1 (cytochrome P450 family 2 subfamily W member 1): located in, IDA PMID:20805301; IEA
- DNAJB9 (DnaJ heat shock protein family (Hsp40) member B9): is active in, IBA | located in, ISS; IEA
- DNAJC10 (DnaJ heat shock protein family (Hsp40) member C10): is active in, IBA | located in, EXP PMID:12411443; IDA PMID:23769672; IEA
- EDEM2 (ER degradation enhancing alpha-mannosidase like protein 2): located in, EXP PMID:15537790; IEA
- EOGT (EGF domain specific O-linked N-acetylglucosamine transferase): is active in, IBA | located in, IEA
- ERAP1 (endoplasmic reticulum aminopeptidase 1): located in, TAS PMID:15691326; TAS
- ERAP2 (endoplasmic reticulum aminopeptidase 2): is active in, IBA | located in, IDA (part of T cell) PMID:12799365; TAS PMID:15691326; TAS
- ERLEC1 (endoplasmic reticulum lectin 1): is active in, IBA | located in, IDA PMID:16531414; IDA PMID:18264092; IEA
- ERO1B (endoplasmic reticulum oxidoreductase 1 beta): is active in, IEA | located in, TAS
- ERP27 (endoplasmic reticulum protein 27): located in, EXP PMID:16940051; IEA
- ERP29 (endoplasmic reticulum protein 29): located in, NAS PMID:22064321; IEA
- ERP44 (endoplasmic reticulum protein 44): located in, IDA PMID:11847130; EXP PMID:15652484; IEA
- FOXRED2 (FAD dependent oxidoreductase domain containing 2): is active in, IBA | located in, IDA PMID:19706418; IEA
- GANAB (glucosidase II alpha subunit): located in, NAS PMID:10929008; TAS
- H6PD (hexose-6-phosphate dehydrogenase/glucose 1-dehydrogenase): located in, IDA PMID:18628520; IEA
- HSP90B1 (heat shock protein 90 beta family member 1): located in, IDA PMID:10497210; TAS; IEA
- HSPA5 (heat shock protein family A (Hsp70) member 5): is active in, IDA PMID:19538957; IBA | located in, IDA PMID:21289099; EXP PMID:29497057; TAS; IEA
- JMJD8 (jumonji domain containing 8): located in, IDA PMID:29133832; IEA
- MANF (mesencephalic astrocyte derived neurotrophic factor): located in, IDA PMID:29497057; IEA
- MBTPS1 (membrane bound transcription factor peptidase, site 1): located in, TAS PMID:9809072; TAS
- MINPP1 (multiple inositol-polyphosphate phosphatase 1): is active in, ISS; IBA; IEA | located in, TAS; ISS; IEA
- MZB1 (marginal zone B and B1 cell specific protein): located in, EXP PMID:19805157; ISS; IEA
- OS9 (OS9 endoplasmic reticulum lectin): is active in, IBA | located in, IDA PMID:18264092; IDA PMID:18417469; IDA PMID:19084021; IEA
- P4HB (prolyl 4-hydroxylase subunit beta): is active in, IEA | located in, EXP PMID:23475612; TAS; IEA
- PDIA3 (protein disulfide isomerase family A member 3): located in, TAS; ISS; IEA
- PDIA4 (protein disulfide isomerase family A member 4): located in, EXP PMID:12643545; TAS PMID:2295602; IEA
- PDIA5 (protein disulfide isomerase family A member 5): located in, TAS PMID:7556671; IEA
- PDIA6 (protein disulfide isomerase family A member 6): located in, EXP PMID:15466936; TAS; IEA
- PLOD3 (procollagen-lysine,2-oxoglutarate 5-dioxygenase 3): located in, EXP PMID:20470363; IEA
- POGLUT1 (protein O-glucosyltransferase 1): located in, IDA PMID:16524674; IDA PMID:27807076; IEA
- POGLUT2 (protein O-glucosyltransferase 2): located in, ISS; IEA
- PPIB (peptidylprolyl isomerase B): located in, NAS PMID:1530944; TAS; IEA
- PRKCSH (PRKCSH beta subunit of glucosidase II): located in, NAS PMID:10929008; TAS
- PTGS2 (prostaglandin-endoperoxide synthase 2): is active in, IEA | located in, TAS PMID:24089527
- RCN1 (reticulocalbin 1): located in, TAS PMID:8416973; TAS; IEA
- RCN3 (reticulocalbin 3): located in, EXP PMID:16433634; IEA
- RDH5 (retinol dehydrogenase 5): is active in, IBA | located in, IDA PMID:11675386; IEA
- RNASET2 (ribonuclease T2): located in, IDA PMID:16620762; IEA
- SELENOF (selenoprotein F): is active in, IBA | located in, IDA PMID:11278576; IEA
- SELENOM (selenoprotein M): is active in, IBA
- SLC27A2 (solute carrier family 27 member 2): located in, IDA PMID:10198260
- SUMF1 (sulfatase modifying factor 1): is active in, IEA | located in, EXP PMID:15657036; EXP PMID:18266766; EXP PMID:21224894; TAS; 1 more
- SUMF2 (sulfatase modifying factor 2): is active in, IEA | located in, EXP PMID:18266766; TAS; IEA
- TOR1A (torsin family 1 member A): is active in, IBA | located in, IDA PMID:17037984; IDA PMID:20015956; EXP PMID:29053766; IEA
- TOR1B (torsin family 1 member B): is active in, IBA | located in, IDA PMID:20015956; IEA
- TOR2A (torsin family 2 member A): is active in, IBA | located in, IDA PMID:20015956; IEA
- TOR3A (torsin family 3 member A): is active in, IBA | located in, IDA PMID:11863361; IDA PMID:20015956; IEA
- TOR4A (torsin family 4 member A): is active in, IBA
- TXNDC12 (thioredoxin domain containing 12): is active in, IBA | located in, IDA PMID:18628206; IEA | part of, IDA PMID:12761212; IEA
- TXNDC16 (thioredoxin domain containing 16): located in, IDA PMID:21359175; EXP PMID:25122923; IEA
- TXNDC5 (thioredoxin domain containing 5): located in, ISS; IEA
- UGGT1 (UDP-glucose glycoprotein glucosyltransferase 1): located in, EXP PMID:10694380; TAS; IEA
- UGGT2 (UDP-glucose glycoprotein glucosyltransferase 2): located in, TAS; ISS; IEA

Genes annotated directly: located in, IEA (15):
- CERCAM (cerebral endothelial cell adhesion molecule)
- RCN2 (reticulocalbin 2)
- POGLUT3 (protein O-glucosyltransferase 3)
- FKBP10 (FKBP prolyl isomerase 10)
- BCHE (butyrylcholinesterase)
- CES3 (carboxylesterase 3)
- CD4 (CD4 molecule)
- SDF2L1 (stromal cell derived factor 2 like 1)
- EDEM3 (ER degradation enhancing alpha-mannosidase like protein 3)
- FLT3 (fms related receptor tyrosine kinase 3)
- PDIA2 (protein disulfide isomerase family A member 2)
- SIL1 (SIL1 nucleotide exchange factor)
- TMEM43 (transmembrane protein 43)
- FKBP7 (FKBP prolyl isomerase 7)
- MARCOL (MARCO like)

Genes annotated directly: located in, TAS; IEA (60):
- ARSD (arylsulfatase D)
- ARSF (arylsulfatase F)
- ARSH (arylsulfatase family member H)
- ARSL (arylsulfatase L)
- CES2 (carboxylesterase 2)
- COL11A1 (collagen type XI alpha 1 chain)
- COL11A2 (collagen type XI alpha 2 chain)
- COL12A1 (collagen type XII alpha 1 chain)
- COL13A1 (collagen type XIII alpha 1 chain)
- COL14A1 (collagen type XIV alpha 1 chain)
- COL15A1 (collagen type XV alpha 1 chain)
- COL16A1 (collagen type XVI alpha 1 chain)
- COL17A1 (collagen type XVII alpha 1 chain)
- COL18A1 (collagen type XVIII alpha 1 chain)
- COL19A1 (collagen type XIX alpha 1 chain)
- COL1A1 (collagen type I alpha 1 chain)
- COL1A2 (collagen type I alpha 2 chain)
- COL20A1 (collagen type XX alpha 1 chain)
- COL21A1 (collagen type XXI alpha 1 chain)
- COL22A1 (collagen type XXII alpha 1 chain)
- COL23A1 (collagen type XXIII alpha 1 chain)
- COL24A1 (collagen type XXIV alpha 1 chain)
- COL25A1 (collagen type XXV alpha 1 chain)
- COL27A1 (collagen type XXVII alpha 1 chain)
- COL2A1 (collagen type II alpha 1 chain)
- COL3A1 (collagen type III alpha 1 chain)
- COL4A1 (collagen type IV alpha 1 chain)
- COL4A2 (collagen type IV alpha 2 chain)
- COL4A3 (collagen type IV alpha 3 chain)
- COL4A4 (collagen type IV alpha 4 chain)
- COL4A5 (collagen type IV alpha 5 chain)
- COL4A6 (collagen type IV alpha 6 chain)
- COL5A1 (collagen type V alpha 1 chain)
- COL5A2 (collagen type V alpha 2 chain)
- COL5A3 (collagen type V alpha 3 chain)
- COL7A1 (collagen type VII alpha 1 chain)
- COL9A1 (collagen type IX alpha 1 chain)
- COLGALT2 (collagen beta(1-O)galactosyltransferase 2)
- DNAJB11 (DnaJ heat shock protein family (Hsp40) member B11)
- DNAJC3 (DnaJ heat shock protein family (Hsp40) member C3)
- F10 (coagulation factor X)
- F2 (coagulation factor II, thrombin)
- F7 (coagulation factor VII)
- F9 (coagulation factor IX)
- FKBP14 (FKBP prolyl isomerase 14)
- GBF1 (golgi brefeldin A resistant guanine nucleotide exchange factor 1)
- GPX7 (glutathione peroxidase 7)
- GPX8 (glutathione peroxidase 8 (putative))
- HYOU1 (hypoxia up-regulated 1)
- IGFBP1 (insulin like growth factor binding protein 1)
- IGFBP3 (insulin like growth factor binding protein 3)
- IGFBP4 (insulin like growth factor binding protein 4)
- IGFBP5 (insulin like growth factor binding protein 5)
- IL12B (interleukin 12B)
- P4HA1 (prolyl 4-hydroxylase subunit alpha 1)
- P4HA2 (prolyl 4-hydroxylase subunit alpha 2)
- P4HA3 (prolyl 4-hydroxylase subunit alpha 3)
- PROC (protein C, inactivator of coagulation factors Va and VIIIa)
- PROZ (protein Z, vitamin K dependent plasma glycoprotein)
- SERPINH1 (serpin family H member 1)

Genes annotated directly: located in, TAS (187):
ACE2, ADAM10, ADAM17, ADAMTS13, ADAMTS5, ADAMTS7, ADAMTSL1, ADAMTSL4, AFP, AHSG, ALB, AMBN, AMELX, AMTN, ANO8, APLP2, APOA1, APOA2, APOA4, APOA5, APOB, APOE, APOL1, APP, ARSA,
ARSB, ARSG, ARSI, ARSJ, ARSK, B2M, BACE1, BDNF, BGLAP, BMP15, BMP4, BPIFB2, C3, C4A, CALU, CANX, CCN1, CDH1, CDH2, CFP, CHGB, CHRDL1, CKAP4, CNPY3, COL10A1,
COL26A1, COL28A1, COL6A1, COL6A2, COL6A3, COL8A1, COL8A2, COL9A2, COL9A3, CP, CRTAP, CSF1, CST3, CTSC, CTSZ, DAG1, DBI, DMP1, EBI3, EMID1, ENAM, ERO1A, ESD, EVA1A, F5,
F8, FAM20C, FBN1, FGA, FGF23, FGG, FMO1, FN1, FSTL1, FSTL3, FUCA2, GAS6, GCG, GHRL, GIP, GOLM1, GPC3, GSK3B, HRC, IGFBP7, IL12A, IL23A, IL27, IL6, INS,
ITIH2, JAK1, KNG1, KTN1, LAMB1, LAMB2, LAMC1, LGALS1, LIPC, LTBP1, MAPK1, MAPK3, MATN3, MELTF, MEN1, MEPE, MFGE8, MGAT4A, MIA3, MMRN1, MMRN2, MSLN, MTTP, MXRA8, MYDGF,
NEK2, NOTUM, NUCB1, P3H1, P3H2, PCSK9, PDGFA, PDGFB, PDGFC, PDGFD, PENK, PLAUR, PNPLA2, PRKAA1, PRKAA2, PRKAB1, PRKAB2, PRKAG1, PRKAG2, PRKAG3, PRSS23, QSOX1, SCG2, SCG3, SDC2,
SERPINA1, SERPINA10, SERPINC1, SERPIND1, SERPING1, SHH, SHISA5, SPARCL1, SPON1, SPP1, SPP2, STC2, STS, TF, TGOLN2, THBS1, TIMP1, TMEM132A, TNC, TSPAN14, TSPAN15, TSPAN33, TSPAN5, VCAN, VCPIP1,
VGF, VWA1, WFS1, WNT1, WNT3, WNT3A, WNT4, WNT5A, WNT5B, WNT6, WNT7A, WNT7B

Genes annotated directly: is active in, IEA (7):
BLOC1S6, GGCX, PTGIS, PTGS1, TBXAS1, UGT1A1, VKORC1

Complexes and other annotated entities (1):
- Glucosidase II complex: located in, NAS PMID:10929008

Further genes annotated to more specific terms (11):
ASPH, CASQ1, CASQ2, CLU, EDN1, LRPAP1, SEL1L, SRL, SYVN1, TRDN, VTN
